Organism: Canis lupus familiaris
Source: Gene Ontology annotations
Aspect: molecular function
Evidence codes: IEA electronic annotation

Genes annotated directly (1):
- RPUSD2: enables, IEA

GO term: tRNA pseudouridine(31) synthase activity
Catalysis of the reaction: uridine(31) in tRNA = pseudouridine(31) in tRNA.
Identifier: GO:0160152
Parent terms: is a tRNA pseudouridine synthase activity
